# positive regulation of T cell migration

Organism: Rattus norvegicus
Source: Gene Ontology annotations
Aspect: biological process
Evidence codes: IBA biological aspect of ancestor; IEA electronic annotation; IMP mutant phenotype; ISO sequence orthology; ISS sequence or structural similarity

Any process that activates or increases the frequency, rate or extent of T cell migration.

Genes annotated directly (8):
- Adam8 (ADAM metallopeptidase domain 8): involved in, ISO
- Aif1 (allograft inflammatory factor 1): involved in, ISS; ISO
- Dock8 (dedicator of cytokinesis 8): involved in, IBA; IEA; ISO
- Itga4 (integrin subunit alpha 4): involved in, IMP PMID:15263094; IMP PMID:8580084
- Lgals5 (galectin 5): involved in, ISO
- Rhoa (ras homolog family member A): involved in, ISS; ISO
- Spn (sialophorin): involved in, ISS; ISO
- Tmem102 (transmembrane protein 102): acts upstream of or within, ISO | involved in, IEA

Genes annotated directly: acts upstream of or within, ISO (7):
- Ccl20 (C-C motif chemokine ligand 20)
- Ccl21 (C-C motif chemokine ligand 21)
- Ccl5 (C-C motif chemokine ligand 5)
- Cxcl10 (C-X-C motif chemokine ligand 10)
- Cxcl12 (C-X-C motif chemokine ligand 12)
- Selenok (selenoprotein K)
- Tnfrsf14 (TNF receptor superfamily member 14)

Genes annotated directly: involved in, IEA; ISO (7):
Abl1 Abl2 App Ascl2 Itgb3 P4hb Pycard

Further genes annotated to more specific terms (14):
Adam10, Adam17, Ccl27, Ccr2, Cd99l2, Cxcl13, Fadd, Med23, Oxsr1, Stk39, Tnfsf14, Wnk1, Wnt5a, Xcl1

Identifier: GO:2000406
Synonyms: positive regulation of T lymphocyte migration; positive regulation of T-cell migration; positive regulation of T-lymphocyte migration
Parent terms: is a positive regulation of lymphocyte migration; is a regulation of T cell migration
Regulates: positively regulates T cell migration
Child terms with annotated genes: positive regulation of T cell chemotaxis (14); positive regulation of T cell extravasation (4); positive regulation of thymocyte migration (3)
